16397240-SuppTable9
Homo sapiens, Harmonizome dataset GeneSigDB Published Gene Signatures

Study: PMID:16397240
Link: http://genesigdb.org/genesigdb/signaturedetail.jsp?signatureId=16397240-SuppTable9
Set type: PubMedID
Association: gene-PubMedID associations by PubMedID of publication reporting gene signature
Measurement: association by data aggregation

Genes (434):
A1BG, AARSD1, ABI3, ACADM, ACADVL, ACOT8, ACTB, ACTL6A, ACTR3, ADAM21, ADAM9, ALG2, AMPD1, ANAPC5, ANAPC7, ANKMY1, ANKRD23, ANTXR2, AOAH, AP3B1, APOL4, APRT, ARCN1, ARFGAP3, ARHGAP21,
ARHGDIB, ARID1A, ARRDC1-AS1, ASCL1, ASPH, ATF2, ATR, BAZ1A, BCL2L13, BICD2, BLTP2, BLZF1, BMI1, BRD4, BRSK1, BZW1, C6orf62, C8B, C9orf163, CA1, CACNG7, CAP1, CAPNS2, CAPZA1, CASC3,
CASP6, CAT, CBX1, CCDC186, CCDC88A, CCL8, CCND2, CCNL2, CCNT2, CCT5, CD52, CD84, CDC16, CDK8, CEP192, CFAP206, CHD6, CHORDC1, CHRM4, CIAO1, CIC, CLASP2, CMTM6, CNFN, CNNM1,
CNOT10, COG2, COG3, COPB2, CPA5, CROT, CRYZ, CSPP1, CSTB, CSTF3, CTBP1, CTNNBL1, CTSC, CUL2, CYP2D7, DCBLD1, DDX18, DDX3X, DERL1, DHX15, DHX36, DHX9, DLD, DMTF1, DNAJC3,
DNASE1, DOCK7, DOT1L, DPEP3, DSG3, DSP, DTD2, DYNLT3, DYRK1A, ECT2, EEF1D, EIF2AK3, EIF5B, ELAPOR1, ELAVL1, ELOVL6, EML4, ENC1, EPB41, EPB41L2, EPC1, EPHB1, EPRS1, ETF1, ETV5,
FADD, FAM3C, FBH1, FBXO3, FBXO5, FEZ2, FGF19, FH, FIP1L1, FNDC8, FUBP1, FUBP3, FYTTD1, GABPB2, GCLC, GLT8D1, GLUL, GMFG, GNB5, GNL2, GNS, GOLGA5, GORASP2, GPAM, GPD1,
GPD1L, GRSF1, GSG1, GTF2E1, HACD2, HADHB, HDAC1, HDGF, HDLBP, HELZ, HIF1A, HIPK1, HK3, HMGB1, HMGN4, HNF4G, HPS3, HSD17B12, HSPA4, HTR6, IARS2, IDH3A, IK, IL33R, IPO8,
IRF6, ITGA6, KAT5, KBTBD7, KCNB2, KCTD3, KHDC4, KIF21A, KIF3B, KIRREL1, KLC2, KLF5, KLF9, KPTN, KRT5, KRTAP4-11, KRTAP4-8, LAMB1, LASP1, LBR, LILRB2, LMTK2, LONP1, LPIN2, LPP,
LRP11, LST1, LY6G6C, LYPLA1, M6PR, MAGEB18, MAN2A1, MAP1LC3A, MAP3K5, MAP7, MARCHF6, MAS1, MAT2A, MAT2B, MED21, MFAP1, MFN1, MFN2, MFSD11, MICAL3, MKRN2, MMGT1, MOBP, MORF4L2, MPHOSPH10,
MPPED1, MRE11, MS4A2, MTO1, MTRF1L, MTRR, MYO1B, MYO1E, MYO1F, MYO6, NAPG, NEU2, NFKB1, NOLC1, NOTCH2, NPAS1, NPY, NR2C1, NTN4, NTRK3, NUCB2, NUCLEOLIN, NUP153, NUP58, NUP98,
OAT, OGDHL, OSBP, OXT, PAM, PCDHGC3, PCNA, PCNX4, PCYT1B, PDCD4, PDIA4, PDYN, PEX11B, PEX16, PGLYRP2, PGM3, PHB1, PHIP, PHKG1, PKIG, PKP2, PLEKHN1, POLDIP3, POLR3F, PPFIBP2,
PPP1R26, PPP2CB, PPP2R2A, PPP4R1, PRDX3, PRMT3, PSG1, PSMC2, PSMC6, PSMD11, PTP4A2, PTPN12, PTPN5, PTPRS, PUM3, PYGO2, PYY2, QTGAL, RAB10, RAB1A, RAB37, RAB39B, RAB5A, RABGGTB, RALBP1,
RALY, RAPSN, RARS1, RBBP7, RBM3, RCC2, RIPPLY1, RN7SK, RNF114, RNF145, RNF4, RNGTT, RNPEP, RO60, RPN1, RPS6KB1, RSRC2, RTL6, SCAF1, SDC1, SEC24A, SEC24D, SEMA6C, SEPHS2, SETX,
SFN, SHC1, SHOC2, SIX1, SLAMF8, SLC19A3, SLC25A36, SLC2A10, SLC2A11, SLC30A5, SLC35B3, SLC4A1AP, SMARCB1, SMC3, SMG1, SMNDC1, SNCB, SNX5, SOAT1, SOAT2, SOWAHC, SP3, SPHAR, SRPK1, SRSF10,
SRSF7, SS18, SSR4, STAB1, STX10, STXBP3, SUCLG2, SYNGR4, SYPL1, SYT3, TACC1, TARBP1, TARS1, TBCC, TCERG1, TCF12, TCP1, TEAD1, TERF2IP, TFB2M, TFG, TGFBR1, THOC2, TJP2, TM9SF2,
TMED10, TMEM125, TMOD3, TNKS2, TNR, TOR1B, TOR3A, TP53BP2, TRA2A, TRIM55, TRNT1, TRPM1, TSN, TSPAN10, TSPYL1, TSR1, TVP23B, TWF1, TXNDC11, TYROBP, UBA2, UFL1, UHMK1, UNC13B, UPF3A,
UQCRQ, URI1, UROS, USP1, USP3, USP6NL, VDAC1, VIP, VMP1, VRK3, WAC, WASHC5, WASL, WBP1, WDR26, WDR75, WDR82, WNT2, WNT6, WSB2, XPO1, XRCC5, XRN2, YWHAH, YWHAZ,
ZBED4, ZC3H7A, ZFP62, ZNF134, ZNF189, ZNF333, ZNHIT6, ZUP1, ZZZ3
